# Bile duct cancer

Organism: Homo sapiens
Source: Enrichr library Rare Diseases GeneRIF ARCHS4 Predictions
Set type: genes associated with a disease
Resource: https://www.ncbi.nlm.nih.gov/gene/about-generif

Genes (200):
ABCC1, ABL1, ACIN1, ACTN1, ACTN4, ADAM15, AKT1, ANAPC2, ANKRD52, AP3D1, APH1A, APLP2, ARHGEF11, ARHGEF2, ATP13A3, ATXN2L, ATXN7L3, B4GALT5, BAG6, BCL3, BCL9L, BLTP2, CALR, CANT1, CAPN1,
CAPN2, CAPNS1, CARM1, CCAR2, CDC42BPB, CDC42BPG, CENPB, CEP170B, CERS2, CHMP4B, CHPF2, CMTR1, CNOT1, CNOT12, CTNNA1, CTNND1, CYFIP1, DAG1, DLST, DNM2, DVL3, EIF3B, EIF4G1, ELF4, ERF,
ERGIC1, ESYT2, F11R, FAM120A, FLII, FLNA, FLNB, FOSL2, GAK, GALNT2, GANAB, GATAD2A, GCN1, GIPC1, GNB2, GPR107, GRINA, HDGF, HDLBP, HELZ2, HIRA, HNRNPL, HNRNPUL1, HNRNPUL2-BSCL2, HUWE1,
IGF2R, IL13RA1, INF2, INPPL1, INTS1, ISY1-RAB43, ITPKC, ITPR3, JUP, KDM2A, KDM5C, KHNYN, KHSRP, LAMP1, LASP1, LMNA, LMNB2, LRP10, LRP5, LRRC59, LSR, MAPKAPK2, MGAT4B, MINK1, MLEC,
MMP14, MOGS, MYH9, MYO1C, MYO1E, MYO9B, MYOF, NACC1, NCOR2, NDST1, NECTIN2, NFE2L1, NHSL3, NIBAN2, NOP9, NOTCH2, NUCB1, OGFR, P4HB, PACSIN2, PBX2, PCNX3, PDIA3, PHRF1, PICALM,
PIEZO1, PKM, PKP3, PLCB3, PLXNB2, PNPLA6, PRKCSH, PRRC2A, PSMD3, PTBP1, PTPA, PTPN1, PXN, RAB35, RAB5C, RAD23B, RNF145, RPS6KA4, RRBP1, SACK1H, SBNO2, SCAF1, SCRIB, SDC1, SDC4,
SDF4, SEC16A, SEC61A1, SEPTIN9, SERINC2, SHC1, SLC39A7, SLC4A2, SLC7A1, SMARCD2, SMG5, SNX33, SP1, SPINT1, SPSB1, SRC, SRRM2, ST14, STK24, STRN4, SUPT6H, SURF4, SZRD1, TAOK2, TCF20,
TFE3, TJP2, TM9SF3, TM9SF4, TMBIM1, TMEM127, TMEM63B, TNIP1, TPD52L2, TPM4, TRAF7, TRAPPC10, TRIM25, TRIM28, TRIP10, TRIP12, U2AF2, UBE2Z, UPF1, VAV2, WDR1, YKT6, ZC3H12A, ZC3H7B, ZDHHC5
